microRNA set: ANAPC7
Species: Homo sapiens
Database: miEAA, NPInter mature

microRNAs (3):
- hsa-miR-93-3p
- hsa-miR-766-3p
- hsa-miR-106b-3p
